Relations of Homo sapiens MROH6 in curated interaction databases, through Pathway Commons

MROH6 interacts with FTL (BioGRID) [PMID 33961781]; HRAS (BioGRID) [PMID 30639242]; IQGAP1 (IntAct/BioGRID) [PMID 26496610]; PLEKHG7 (BioGRID) [PMID 33961781]; TOP3B (BioGRID) [PMID 35748872]; XPO1 (BioGRID) [PMID 26673895].